reticular dysgenesis
Drosophila melanogaster, Alliance of Genome Resources disease annotations

A severe combined immunodeficiency that is the most severe form of SCID and has material basis in mutations in the gene encoding mitochondrial adenylate kinase 2. It is characterized by congenital agranulocytosis, lymphopenia, and lymphoid and thymic hypoplasia with absent cellular and humoral immunity functions.

Identifier: DOID:0060020
Synonyms: aleukocytosis; congenital aleukia; De Vaal disease; DeVaal disease; Hematopoietic Hypoplasia, Generalized; immunoerythromyeloid hypoplasia
Parent terms: is a autosomal recessive disease; is a leukopenia; is a severe combined immunodeficiency
Evidence codes: IEA electronic annotation

Associated genes (1):
- Ak2 (Adenylate kinase 2): implicated via orthology, IEA based on AK2 (Hsa), ak2 (Dre)
